Organism: Dictyostelium discoideum
Source: Gene Ontology annotations
Aspect: molecular function
Evidence codes: IBA biological aspect of ancestor; IDA direct assay; IEA electronic annotation

Genes annotated directly (3):
- spc97 (spindle pole body component 97): enables, IEA; IBA
- bloc1s2 (biogenesis of lysosome-related organelles complex-1, subunit 2): enables, IBA
- spc98 (spindle pole body component 98): enables, IDA PMID:12018385; IEA; IBA

GO term: gamma-tubulin binding
Binding to the microtubule constituent protein gamma-tubulin.
Identifier: GO:0043015
Synonyms: gamma tubulin binding
Parent terms: is a tubulin binding
